Organism: Homo sapiens
Source: ChEA3 tissue library, innate immunity
Content: genes co-expressed with the factor in samples of this tissue

Co-expressed genes (300):
OSBP, ICE1, AHCTF1, RAD21, AP1G1, USP7, NUP160, VIRMA, HNRNPC, HEATR1, SMG7, MED1, DHX15, NUP153, HSP90AB1, ATP2A2, ATL2, IREB2, GEMIN5, RINT1, SRPK1, UTP20, DNM1L, KPNB1, BAZ1B,
FAM3C2P, WRN, TASOR2, TRRAP, KHDRBS1, MED13L, NCAPG2, TIMELESS, NUP205, PUS7, RAB3GAP2, RANBP9, ONECUT2, CENPF, IPO7, NFAT5, CCNT1, AC005682.6, ZNF146, CAND1, GAS2, SENP1, UBA2, PBK, DHX9,
UBE3C, ZHX1, SELENOI, ZFR, KIF14, MDC1, TNKS2, CH507-236L23.2, CH507-338C24.2, TOP1, SF3B3, NKD2, SLC10A5, SMC4, PDS5A, RP11-603J24.9, SMARCD1, SIGLEC29P, PIP5K1A, SCAF8, ASPM, CCT2, DNAJC21, CTCF, ERLEC1P1,
ATAD2, MTPN, MNX1, ZC3H11A, MED13, CPSF7, ARHGAP11A, PRAC2, TFDP1, SMARCC1, MGAT3, CENPE, DHX36, KPNA2, SIGLEC28P, PRP4K, URB2, UBQLN1, CDCA2, BUB1, DCAF1, ESYT2, PAXBP1, IFITM5, ARFGEF1,
TARS1, CSE1L, SMARCA5, EEF1A1, GLRB, RP11-599J14.2, XPO5, DLGAP5, TOP2A, PRKDC, SUPT16H, PUM2, SART3, UPF2, HMMR, CCDC47, RP11-415I12.2, NSUN2, CDC25A, ZNF473, PRC1, DUSP5P1, SMC2, HNRNPA1, EPRS1,
SIX1, NAA15, GLT1D1, AZIN1, ARL13B, ZNF705EP, USP1, TBX20, MED14, INCENP, UBR5, MBTPS1, DNA2, THNSL1, BNIP3P11, NOLC1, STAU1, RP11-551L14.8, NPM1, GTF2I, ZNF670, SON, XPO1, RP11-540B6.3, LCT,
KIF2C, NOM1, SLC38A2, ZFP91, LARP4, CIP2A, CSNK2A1, SIX4, MFAP3L, TPX2, HOXB4, MED23, CHAMP1, PAICS, CYB5B, RP11-325P15.1, DLX1, SRSF1, BCLAF1, SNX18P7, C12orf75, RPL12P10, DDX3X, ZNRF2P2, NCAPG,
ADNP, ILF3, XK, NUF2, IPO5, LRPPRC, MIA3, TRDJ3, SHISA7, PHLPP2, MIER3, WDR3, ARHGAP42, RP11-520B13.8, CCDC68, CNOT6, VPS13A, KCTD9, TCL1B, TAF4, TICRR, USP13, MYO6, ANKRD17, MCM4,
ZC3H18, CEP55, HMGXB4, ODC1, GTF3C4, GPATCH8, BAIAP2L1, SBNO1, KNL1, ZBTB5, SIN3A, WNT10B, TAF5L, PDLIM1, NCAPD2, CBX2, POLR2B, CASP8AP2, LARP1B, DDX21, SCYL2, EIF4G2, CSPP1, ATXN1L, DROSHA,
TXLNG, KPNA3, NAT10, LARP1, UBP1, YOD1, HSPD1, TSTD2, KCNS3, SPDL1, EPC2, SYNCRIP, HAUS6, ANO4, HNRNPU, TDG, TERF2, KIF4A, RBM27, ATMIN, SHCBP1, PPAT, GINS1, PRPS1P2, SPAG1,
TCL1A, SETD2, USP14, TRDC, RBBP6, LEMD3, ZCCHC3, CCZ1, NR2C2, SUZ12, SCML2, TOMM70, ROCK2, RUMY3, RP11-38J22.2, NRDC, KIF15, DDN, ZBTB33, URB1, SLFN13, TGS1, NOL11, RTF1, ACLY,
STK35, USP34, FAM81A, ASXL1, PPP4R2, CCNB1, RUMY4, TOPBP1, GOLGA8UP, TTK, NLRP6, PARPBP, RBBP5, KIF11, TNPO1, AURKA, XRN2, HMGA1P8, SSRP1, POGZ, RORB, UBR3, DCAF10, TMPO, PABPC1

Transcription factor: NFYA (nuclear transcription factor Y subunit alpha)
